VCY (Homo sapiens): relations recorded in curated interaction databases

VCY interacts with APP (BioGRID) [PMID 21244100, 21832049]; GPX4 (BioGRID) [PMID 33961781]; NTMT1 (BioGRID) [PMID 33961781]; SMC5 (IntAct) [PMID 36373674]; WDR45B (BioGRID) [PMID 33961781].